# GSK1645895

Organism: Homo sapiens
Source: Probes & Drugs

Targets (7):
- ABCD3 (ATP binding cassette subfamily D member 3): inhibitor; biochemical pActivity 5.88
- BRAF (B-Raf proto-oncogene, serine/threonine kinase): biochemical pActivity 5.71; cellular pActivity 5.33
- COQ8A (coenzyme Q8A): inhibitor; biochemical pActivity 6.71
- MAP3K20 (mitogen-activated protein kinase kinase kinase 20): inhibitor; biochemical pActivity 5.64
- PIK3C3 (phosphatidylinositol 3-kinase catalytic subunit type 3): inhibitor; biochemical pActivity 5.87
- RAF1 (Raf-1 proto-oncogene, serine/threonine kinase): inhibitor; biochemical pActivity 5.85
- TP53RK (TP53 regulating kinase): inhibitor; biochemical pActivity 5.71
